GO term: negative regulation of chondrocyte differentiation
Species: Gallus gallus
Database: Gene Ontology annotations
Description: Any process that stops, prevents, or reduces the frequency, rate or extent of chondrocyte differentiation.
Identifier: GO:0032331
Synonyms: down regulation of chondrocyte differentiation; down-regulation of chondrocyte differentiation; downregulation of chondrocyte differentiation
Parent terms: is a regulation of chondrocyte differentiation; is a negative regulation of cell differentiation; is a negative regulation of cartilage development
Regulates: negatively regulates chondrocyte differentiation
Child terms with annotated genes: negative regulation of chondrocyte development (4)
Aspect: biological process
Evidence codes: IEA electronic annotation; IMP mutant phenotype; ISS sequence or structural similarity

Genes annotated directly (5):
- SMAD6 (SMAD family member 6): involved in, IMP PMID:12919880
- GREM1 (gremlin 1, DAN family BMP antagonist): involved in, IEA; ISS PMID:9660951
- IHH (indian hedgehog): involved in, IMP (occurs in limb bud mesenchyme) PMID:19252479
- WNT9A (Wnt family member 9A): involved in, IMP PMID:11239392
- PTPN11 (protein tyrosine phosphatase non-receptor type 11): involved in, ISS

Genes annotated directly: involved in, IEA (7):
ADAMTS12, ADAMTS7, CHADL, EFEMP1, GDF5, NKX3-2, WISP1

Further genes annotated to more specific terms (3):
- PTHLH (parathyroid hormone like hormone)
- RFLNA (refilin A)
- RFLNB (refilin B)
